# male tail morphology variant WBPhenotype:0000070

Organism: Caenorhabditis elegans
Source: WormEnrichr library Phenotypes WormBase 2018
Set type: genes associated with a phenotype

Genes (83):
- acn-1 (Inactive angiotensin-converting enzyme-related protein)
- bli-1 (Cuticle collagen bli-1)
- bli-3 (Dual oxidase 1)
- bli-5 (Kunitz-type protein bli-5)
- dbl-1 (Protein dbl-1)
- dmd-3 (Doublesex- and mab-3-related transcription factor dmd-3)
- dpy-11 (Thioredoxin-related transmembrane protein 1)
- dpy-18 (Prolyl 4-hydroxylase subunit alpha-1)
- eff-1 (Protein kinase domain-containing protein)
- egl-18 (Putative transcription factor egl-18)
- egl-19 (Voltage-dependent L-type calcium channel subunit alpha)
- egl-20 (Protein Wnt)
- egl-28
- egl-30 (Guanine nucleotide-binding protein subunit alpha)
- egl-34
- egl-35
- egl-38 (Paired box protein 5 homolog)
- egl-45 (Eukaryotic translation initiation factor 3 subunit A)
- egl-5 (Homeobox protein egl-5)
- egl-8 (1-phosphatidylinositol 4,5-bisphosphate phosphodiesterase;1-phosphatidylinositol 4,5-bisphosphate phosphodiesterase beta egl-8;Phosphoinositide phospholipase C)
- elt-1 (GATA-type domain-containing protein;Transcription factor elt-1)
- emb-1 (Anaphase-promoting complex subunit emb-1)
- F59G1.10 (ncRNA)
- F59G1.12 (ncRNA)
- F59G1.13 (ncRNA)
- F59G1.4 (LisH domain-containing protein;VQ domain-containing protein)
- homt-1 (Alpha N-terminal protein methyltransferase 1)
- lep-2 (E3 ubiquitin-protein ligase makorin)
- let-23 (Receptor tyrosine-protein kinase let-23;receptor protein-tyrosine kinase)
- lex-1 (Tat-binding homolog 7)
- lin-17 (Frizzled-4)
- lin-29 (C2H2-type domain-containing protein;Zinc finger transcription factor lin-29)
- lin-4 (ncRNA)
- lin-41 (Protein lin-41)
- lin-48 (Transcription factor ovo-like homolog lin-48)
- lin-49 (Protein lin-49)
- lin-59 (putative histone-lysine N-methyltransferase lin-59)
- mab-17
- mab-19
- mab-21 (Protein male abnormal 21)
- mab-23 (DM domain-containing protein mab-23)
- mab-25
- mab-3 (Protein male abnormal 3)
- mab-5 (Homeobox protein mab-5)
- mab-7 (Protein male abnormal 7)
- mab-9 (T-box protein 12)
- mdt-6 (Mediator of RNA polymerase II transcription subunit 6)
- mel-23
- mig-1 (Frizzled-4)
- mig-14 (Protein wntless homolog)
- nhr-25 (Nuclear hormone receptor family member nhr-25)
- oac-48 (Acyl_transf_3 domain-containing protein)
- pnk-4 (4'-phosphopantetheine phosphatase)
- pop-1 (Protein pop-1)
- rnt-1 (Runt-related transcription factor rnt-1)
- sem-4 (Spalt-like protein sem-4)
- sma-14
- sma-15
- sma-16
- sma-2 (Dwarfin sma-2;MH2 domain-containing protein)
- sma-20
- sma-3 (Dwarfin sma-3)
- sma-4 (Dwarfin sma-4;MH2 domain-containing protein)
- sma-6 (Serine/threonine-protein kinase receptor sma-6)
- sma-9 (Transcription factor sma-9)
- smg-7 (DNA/RNA-binding domain-containing protein)
- smp-1 (Sema domain-containing protein;Semaphorin-1A)
- smp-2 (Sema domain-containing protein)
- sqt-1 (Cuticle collagen sqt-1)
- srf-4
- srf-8
- srf-9
- srl-1
- sup-17 (Disintegrin and metalloproteinase domain-containing protein 10 homolog)
- tlp-1 (Zinc finger protein tlp-1)
- unc-101 (AP-1 complex subunit mu-1-I;MHD domain-containing protein)
- unc-59 (Septin)
- unc-62 (Homeobox protein unc-62)
- vab-3 (Paired box protein 6 homolog)
- vab-7 (Homeobox protein vab-7)
- Y48G8AL.15 (nucleoside-diphosphate kinase)
- Y65B4BL.6 ((Na+)-NQR maturation NqrM)
- zyg-1 (putative serine/threonine-protein kinase zyg-1)
